Disease: polyclonal hypergammaglobulinemia
Species: Homo sapiens
Database: Alliance of Genome Resources disease annotations
Identifier: DOID:2344
Parent terms: is a plasma protein metabolism disease
Evidence codes: IEA electronic annotation

Associated genes (1):
- COPG1 (coat protein complex I subunit gamma 1): implicated via orthology, IEA based on Copg1 (Mmu)
